Ataxia, Sensory
Homo sapiens, DisGeNET, curated associations

UMLS: C0240991
Class: Sign or Symptom

Associated genes (16):
- ABCB7 (ATP binding cassette subfamily B member 7): score 0.30; CTD; 1 papers
- ARCN1 (archain 1 coat protein complex I subunit delta): score 0.30; CTD; 1 papers
- ATP7A (ATPase copper transporting alpha): score 0.30; CTD; 1 papers
- CACNA1A (calcium voltage-gated channel subunit alpha1 A): score 0.30; CTD; 1 papers
- CACNB4 (calcium voltage-gated channel auxiliary subunit beta 4): score 0.30; CTD; 1 papers
- CP (ceruloplasmin): score 0.30; CTD; 1 papers
- EGR3 (early growth response 3): score 0.30; CTD; 1 papers
- GABRA1 (gamma-aminobutyric acid type A receptor subunit alpha1): score 0.30; CTD; 1 papers
- GABRA4 (gamma-aminobutyric acid type A receptor subunit alpha4): score 0.30; CTD; 1 papers
- NPC1 (NPC intracellular cholesterol transporter 1): score 0.30; CTD; 1 papers
- SCN8A (sodium voltage-gated channel alpha subunit 8): score 0.30; CTD; 1 papers
- SLC2A1 (solute carrier family 2 member 1): score 0.30; CTD; 1 papers
- SOX2 (SRY-box transcription factor 2): score 0.30; CTD; 1 papers
- CACNA2D2 (calcium voltage-gated channel auxiliary subunit alpha2delta 2): score 0.30; CTD; 1 papers
- UROC1 (urocanate hydratase 1): score 0.30; CTD; 1 papers
- HCN1 (hyperpolarization activated cyclic nucleotide gated potassium channel 1): score 0.30; CTD; 1 papers
